Organism: Homo sapiens
Source: Harmonizome
curated annotations of genes with biological processes

pigment granule aggregation in cell center: BBS7, MKKS
  The directed movement of dispersed pigment granules towards the center of the cell. (Gene Ontology, GO_0051877)
L-glutamate import across plasma membrane: SLC1A1, SLC1A2, SLC1A3, SLC1A6
tropane alkaloid metabolic process: BCHE
  The chemical reactions and pathways involving tropane alkaloids, compounds containing the 8-methyl-8-azabicyclo(3.2.1)octane ring system. (Gene Ontology, GO_0046448)
regulation of spontaneous synaptic transmission: AGER, APP, ITGB1, SLC12A2
regulation of thyroid hormone generation: GATA3, HPN, PAX8, SLCO1C1
  Any process that modulates the frequency, rate or extent of thyroid hormone generation. (Gene Ontology, GO_2000609)
isopeptide cross-linking via N6-(L-isoglutamyl)-L-lysine: IVL
  The formation of an isopeptide cross-link between peptidyl-lysine and peptidyl-glutamine to produce N6-(L-isoglutamyl)-L-lysine. (Gene Ontology, GO_0018153)
alanine metabolic process: GPT2
  The chemical reactions and pathways involving alanine, 2-aminopropanoic acid. (Gene Ontology, GO_0006522)
phenylpropanoid metabolic process: CYP2A13, CYP2A6, CYP2A7, LOC107987479, UGT1A7, UGT1A8
  The chemical reactions and pathways involving aromatic derivatives of trans-cinnamic acid. (Gene Ontology, GO_0009698)
hypothalamus gonadotrophin-releasing hormone neuron development: NDNF, SEMA3E
NLRP3 inflammasome complex assembly: NLRP3, PYCARD
  The aggregation, arrangement and bonding together of a set of components to form the NLRP3 inflammasome complex, occurring at the level of an individual cell. (Gene Ontology, GO_0044546)
extracellular exosome biogenesis: ATP13A2, CD34, COPS5, PDCD6IP, RAB11A, RAB27A
positive regulation of organ growth: BASP1, PROX1, WT1
  Any process that activates or increases the frequency, rate or extent of growth of an organ of an organism. (Gene Ontology, GO_0046622)
positive regulation of osteoclast development: TYROBP
  Any process that activates or increases the frequency, rate or extent of osteoclast development. (Gene Ontology, GO_2001206)
metanephric tubule formation: PAX2, PAX8, SOX8, SOX9
  The developmental process pertaining to the initial formation of a metanephric tubule. (Gene Ontology, GO_0072174)
mitochondrial tRNA methylation: HSD17B10, TRMT10C, TRMT5
  The posttranscriptional addition of methyl groups to specific residues in a mitochondrial tRNA molecule. (Gene Ontology, GO_0070901)
T cell lineage commitment: SHH
  The process in which a lymphoid progenitor cell becomes committed to becoming any type of T cell. (Gene Ontology, GO_0002360)
carotene metabolic process: BCO1, BCO2
  The chemical reactions and pathways involving carotenes, hydrocarbon carotenoids. (Gene Ontology, GO_0016119)
cellular response to aldosterone: SCNN1A, SCNN1B, SCNN1D, SCNN1G
protein sulfhydration: VSIG2
  The modification of a protein amino acid by the addition of sulfur. (Gene Ontology, GO_0044524)
fucose metabolic process: FPGT, FUCA1, FUCA2, FUOM
  The chemical reactions and pathways involving fucose, or 6-deoxygalactose, which has two enantiomers, D-fucose and L-fucose. (Gene Ontology, GO_0006004)
MHC class I protein complex assembly: B2M, CALR, HLA-A, PDIA3, TAPBP, TAPBPL
positive regulation of polynucleotide adenylyltransferase activity: PABPN1
mitotic sister chromatid cohesion, centromeric: BOD1, NAA50, SGO1
  The cell cycle process in which centromeres of sister chromatids are joined during mitosis. (Gene Ontology, GO_0071962)
positive regulation of fertilization: CCDC87, CFAP69, LHFPL2, PRDM9, PRSS37
foam cell differentiation: SAMD1, SOAT1, SOAT2, TGFB1, WNT5A
  The process in which a relatively unspecialized cell acquires the specialized features of a foam cell. A foam cell is a type of cell containing lipids in small vacuoles and typically seen in atherosclerotic lesions, as well as other conditions. (Gene Ontology, GO_0090077)
mesangial cell development: ACTA2, OSR1
  The process whose specific outcome is the progression of a mesangial cell in the kidney over time, from its formation to the mature structure. (Gene Ontology, GO_0072143)
negative regulation of gonad development: WNT4, WT1
beta-glucoside metabolic process: GBA3
negative regulation of peptidyl-lysine acetylation: KLF15, SIRT1
  Any process that stops, prevents or reduces the frequency, rate or extent of peptidyl-lysine acetylation. (Gene Ontology, GO_2000757)
regulation of protein homooligomerization: ABCA3, BCL11A, JMJD6
  Any process that modulates the frequency, rate or extent of protein homooligomerization. (Gene Ontology, GO_0032462)

Collection: GO Biological Process Annotations 2025
